# autosomal recessive lymphoproliferative disease

Organism: Homo sapiens
Source: GenCC gene-disease validity submissions

Genes (1):
- CD27 (CD27 molecule): supportive (autosomal recessive, Orphanet) PMID:22197273

Identifier: MONDO:0016536
